Relations of Homo sapiens TSPAN16 in curated interaction databases, through Pathway Commons

TSPAN16 interacts with ABCA7 (BioGRID) [PMID 33961781]; ATP7A (BioGRID) [PMID 33961781]; ATP7B (BioGRID) [PMID 33961781]; BSCL2 (BioGRID) [PMID 33961781]; CADM4 (BioGRID) [PMID 33961781]; CNNM1 (BioGRID) [PMID 33961781]; ECEL1 (BioGRID) [PMID 33961781]; EIF2AK3 (BioGRID) [PMID 33961781]; ENDOD1 (BioGRID) [PMID 33961781]; GLRB (BioGRID) [PMID 33961781]; IGHM (BioGRID) [PMID 33961781]; LDAF1 (BioGRID) [PMID 33961781]; MINDY1 (BioGRID) [PMID 33961781]; RBMXL1 (BioGRID) [PMID 33961781]; SCAP (BioGRID) [PMID 33961781]; SERPINE2 (BioGRID) [PMID 33961781]; STS (BioGRID) [PMID 33961781]; TMEM179B (BioGRID) [PMID 33961781]; TMEM259 (BioGRID) [PMID 33961781]; UBB (BioGRID) [PMID 33961781]; UGT8 (BioGRID) [PMID 33961781].